GO term: nucleus (part 3 of 5)
Species: Saccharomyces cerevisiae S288C
Database: Gene Ontology annotations
Description: A membrane-bounded organelle of eukaryotic cells in which chromosomes are housed and replicated. In most cells, the nucleus contains all of the cell's chromosomes except the organellar chromosomes, and is the site of RNA synthesis and processing. In some species, or in specialized cell types, RNA metabolism or DNA replication may be absent.
Identifier: GO:0005634
Synonyms: cell nucleus
Parent terms: is a intracellular membrane-bounded organelle
Child terms with annotated genes: retrotransposon nucleocapsid (2); nuclear envelope (175); nuclear microtubule (5); nuclear lumen (732); nuclear inclusion body (1); nuclear protein-containing complex (782)
Aspect: cellular component
Further genes annotated only to more specific terms: 333
Evidence codes: EXP inferred from experiment; HDA high-throughput direct assay; IBA biological aspect of ancestor; IC inferred by curator; IDA direct assay; IEA electronic annotation; IGI genetic interaction; IMP mutant phenotype; IPI physical interaction; ISA sequence alignment; ISS sequence or structural similarity; NAS non-traceable author statement; TAS traceable author statement

Genes annotated directly, continued:
- ORA1: located in, HDA PMID:14562095; IEA
- ORC1: located in, IDA PMID:11168584; EXP PMID:16824194; IEA
- ORC2: located in, EXP PMID:16824194; IEA
- ORC3: located in, EXP PMID:16824194; IEA
- ORC4: located in, EXP PMID:16824194; IEA
- ORC5: located in, EXP PMID:16824194; IEA
- ORC6: located in, EXP PMID:16824194; IEA
- OTU1: is active in, IBA | located in, HDA PMID:14562095; IEA
- OYE2: located in, HDA PMID:14562095; IEA
- PAB1: is active in, IBA | located in, HDA PMID:11914276; IDA PMID:15630021; IDA PMID:15769879; IEA
- PAC1: located in, IDA PMID:15965467; IEA
- PAF1: located in, IDA PMID:15149594; IDA PMID:15643076; IEA
- PAI3: located in, HDA PMID:14562095
- PAL2: located in, HDA PMID:14562095; IEA
- PAN1: located in, IDA PMID:17967424
- PAN6: located in, HDA PMID:14562095; IEA
- PAP1 (polynucleotide adenylyltransferase PAP1): is active in, IBA | located in, NAS PMID:12819204; IEA
- PAP2: located in, IDA PMID:10066793; IDA PMID:22932476; IEA
- PAT1: is active in, IBA | located in, IDA PMID:23706738; IEA
- PBI2: located in, HDA PMID:14562095
- PBP1: located in, HDA PMID:11914276; HDA PMID:14562095; IEA
- PBP2: is active in, IBA | located in, HDA PMID:22842922; IDA PMID:23222640; IEA
- PBP4: located in, HDA PMID:14562095; HDA PMID:22842922; IEA
- PCF11: located in, IDA PMID:22932476; IEA
- PCI8: located in, NAS PMID:12446563; IEA
- PCL1: is active in, IBA | located in, IDA PMID:14688790; IEA
- PCL2: is active in, IBA | located in, IDA PMID:14688790; IEA
- PCL5: is active in, IBA | located in, IDA PMID:19218424
- PCL7: is active in, IBA | located in, IDA PMID:16611745
- PCM1: located in, HDA PMID:14562095; IEA
- PCT1 (choline-phosphate cytidylyltransferase): located in, IDA PMID:12200438
- PDC1: is active in, IBA | located in, HDA PMID:14562095; IDA PMID:16850348; IEA
- PDC2: is active in, IBA | located in, IC PMID:22404710
- PDC5: is active in, IBA | located in, HDA PMID:14562095; IDA PMID:16850348; IEA
- PDE2: located in, HDA PMID:14562095
- PDP3: is active in, HDA PMID:14562095; IDA PMID:22932476 | located in, HDA PMID:14562095; IDA PMID:22932476; IEA
- PDR1: is active in, IBA | located in, IDA PMID:11136452; IDA PMID:22932476; IEA
- PDR3: located in, IDA PMID:11136452; HDA PMID:11914276; HDA PMID:22842922; IEA
- PDR8: located in, IDA PMID:12529331; IEA
- PDS1: located in, IDA PMID:11149918; IDA PMID:12123570; IDA PMID:19520826; IEA
- PDS5: is active in, IBA | located in, HDA PMID:22842922; IDA PMID:22932476; IEA
- PEF1: located in, HDA PMID:14562095; EXP PMID:17640275; HDA PMID:26928762; IEA
- PEP7: located in, HDA PMID:22842922
- PFS2 (cleavage polyadenylation factor subunit PFS2): located in, NAS PMID:12819204; IEA
- PGD1: located in, IDA PMID:24882805; IEA
- PHD1: is active in, IBA | located in, IDA PMID:8114741; IEA
- PHM8: located in, HDA PMID:14562095
- PHO13 (4-nitrophenylphosphatase): located in, HDA PMID:14562095
- PHO2: located in, IDA PMID:1493793; IDA PMID:22932476; IEA
- PHO23: is active in, IBA | located in, HDA PMID:11914276; NAS PMID:22177115; IEA
- PHO4: located in, IDA PMID:10320381; IEA
- PHO80: is active in, IBA | located in, IDA PMID:9853758; IEA
- PHO81: located in, HDA PMID:14562095; IDA PMID:16611745; HDA PMID:22842922; HDA PMID:26928762; 1 more
- PHO85: is active in, IBA | located in, EXP PMID:12455686; IDA PMID:9853758; IEA
- PHR1: is active in, IBA | located in, HDA PMID:14562095; IEA
- PIH1: located in, HDA PMID:14562095; IEA
- PIK1: located in, IDA PMID:10587649; IDA PMID:16365163; IDA PMID:8194527; IEA
- PIN3: located in, HDA PMID:14562095; IEA
- PIP2: is active in, IBA | located in, IDA PMID:12748191; IEA
- PKC1: located in, IDA PMID:11545731
- PKH2: located in, IDA PMID:12221112; IEA
- PMI40: located in, HDA PMID:14562095
- PML1: is active in, IBA | located in, HDA PMID:14562095; NAS PMID:16618970; IEA
- PMS1: located in, NAS PMID:10570173; HDA PMID:14562095; IEA
- PMU1: located in, HDA PMID:14562095; IEA
- PNC1: is active in, IBA | located in, IDA PMID:12736687; IEA
- PNG1: located in, IDA PMID:10831608; IEA
- PNO1: is active in, IBA | located in, IDA PMID:12502737
- POB3: located in, EXP PMID:10413469; IEA
- POC4: located in, IDA PMID:17707236
- POF1: is active in, IBA | located in, IDA PMID:24759102; IEA
- POG1: located in, HDA PMID:11914276; IEA
- POL12: located in, IDA PMID:15282802; IDA PMID:8289832; IEA
- POL2: located in, NAS PMID:25313033; IEA
- POL30: located in, EXP PMID:14562106; IDA PMID:15282802; IEA
- POL31: located in, NAS PMID:19487673; IDA PMID:22932476; IEA
- POL32: located in, HDA PMID:11914276; NAS PMID:19487673; IEA
- POL4: is active in, IBA | located in, IC PMID:8265341; IEA
- POP3 (Pop3p): located in, IDA PMID:22932476; IEA
- POP6: located in, IDA PMID:22932476; IEA
- POP8: located in, IDA PMID:22932476; IEA
- PPG1: located in, HDA PMID:14562095
- PPH21 (phosphoprotein phosphatase 2A catalytic subunit PPH21): is active in, IBA | located in, HDA PMID:22842922
- PPH3: is active in, IBA | located in, HDA PMID:14562095; IEA
- PPN1: located in, IMP PMID:16862600
- PPR1 (Ppr1p): located in, IC PMID:9858611; IEA
- PPT1: is active in, IBA | located in, IDA PMID:12694636; IEA
- PPZ1: is active in, IBA | located in, HDA PMID:11914276; IDA PMID:8824289
- PRE1: is active in, IBA | located in, IDA PMID:10419517; IEA
- PRE2: is active in, IBA | located in, HDA PMID:26928762; IEA
- PRE4: is active in, IBA | located in, HDA PMID:26928762; IEA
- PRE6: is active in, IBA | located in, IDA PMID:18504300; IEA
- PRE7: is active in, IBA | located in, HDA PMID:26928762; IEA
- PRI2 (DNA primase subunit PRI2): located in, IDA PMID:15282802
- PRM15: located in, HDA PMID:14562095; IEA
- PRO2 (glutamate-5-semialdehyde dehydrogenase): located in, HDA PMID:14562095
- PRP11 (spliceosome assembly protein PRP11): located in, NAS PMID:16618970; IEA
- PRP19: located in, HDA PMID:11914276; IDA PMID:22932476; IEA
- PRP21: located in, NAS PMID:16618970; IEA
- PRP24 (U6 snRNP complex subunit PRP24): located in, IPI PMID:11720284; IEA
- PRP28: located in, NAS PMID:11720284; IEA
- PRP3: located in, NAS PMID:11720284; IEA
- PRP31: located in, NAS PMID:11720284; IEA
- PRP38: located in, NAS PMID:11720284; IEA
- PRP39: is active in, IBA | located in, NAS PMID:2529976; NAS PMID:9150140; IEA
- PRP4: located in, NAS PMID:11720284; IEA
- PRP40: located in, IMP PMID:15020406; NAS PMID:2529976; NAS PMID:9150140; IEA
- PRP42: is active in, IBA | located in, NAS PMID:2529976; NAS PMID:9150140; IEA
- PRP45: located in, IDA PMID:12359070; IEA
- PRP5: is active in, IBA | located in, HDA PMID:14562095; NAS PMID:9150140; IEA
- PRP6: located in, NAS PMID:11720284; IEA
- PRP8: located in, NAS PMID:11720284; IDA PMID:17934474; HDA PMID:22842922; IEA
- PRP9: located in, NAS PMID:16618970; IEA
- PSE1: is active in, IBA | located in, IDA PMID:9238021; IEA
- PSF1: located in, NAS PMID:24628792; NAS PMID:25313033; IEA
- PSF2: located in, IDA PMID:15282802; NAS PMID:24628792; NAS PMID:25313033; IEA
- PSF3: located in, EXP PMID:12730134; NAS PMID:24628792; NAS PMID:25313033; IEA
- PSH1: located in, HDA PMID:14562095; IEA
- PSO2: is active in, IBA | located in, HDA PMID:22842922; IEA
- PSY2: located in, HDA PMID:14562095; IEA | part of, IDA PMID:22333918
- PSY3: located in, HDA PMID:14562095; IDA PMID:15654096; HDA PMID:26928762; IEA
- PSY4: is active in, IBA | located in, HDA PMID:14562095; IDA PMID:16857015; IDA PMID:19520826; IEA
- PTA1: located in, NAS PMID:12819204; IEA
- PTC1: is active in, IBA | located in, IDA PMID:11113180
- PTC2: located in, IDA PMID:12477803; HDA PMID:14562095; IEA
- PTC3: located in, IDA PMID:12477803; HDA PMID:14562095; IEA
- PTI1: located in, NAS PMID:12819204; HDA PMID:14562095; IDA PMID:22932476; HDA PMID:24390141; 1 more
- PTK2: is active in, IBA | located in, IDA PMID:12206772; IEA
- PTP2: is active in, IDA PMID:10523653 | located in, IEA
- PTP3 (tyrosine protein phosphatase PTP3): located in, IDA PMID:17952059
- PUB1: located in, IDA PMID:8413212; EXP PMID:8413213; IEA
- PUF6: located in, HDA PMID:14562095
- PUP1: is active in, IBA | located in, IDA PMID:18504300; HDA PMID:26928762; IEA
- PUP3: is active in, IBA | located in, HDA PMID:26928762; IEA
- PUS1 (pseudouridine synthase PUS1): is active in, IBA | located in, IDA PMID:8641292; IEA
- PUS4: is active in, IBA | located in, IMP PMID:9358157; IEA
- PUS7: is active in, IBA | located in, HDA PMID:14562095; IDA PMID:25219674; IEA
- PUS9: located in, HDA PMID:14562095
- PUT3: located in, HDA PMID:26928762; IEA
- PWP1: is active in, IBA | located in, HDA PMID:14562095
- PWR1: located in, IC PMID:19805129
- PYP1: located in, HDA PMID:14562095; IEA
- PZF1: is active in, IBA | located in, IC PMID:2642897; IEA
- QNS1: located in, IDA PMID:12898714
- QRI1: located in, HDA PMID:14562095
- RAD1: located in, NAS PMID:24565838; IDA PMID:9852079; IEA
- RAD10: located in, NAS PMID:24565838; IDA PMID:9852079; IEA
- RAD14: located in, IDA PMID:9852079; IEA
- RAD17: located in, IPI with MEC3 PMID:11356855; IPI with DDC1 PMID:11356855; NAS PMID:12604797; IEA
- RAD18: is active in, IBA | located in, IDA PMID:10880451; IEA
- RAD24: is active in, IBA | located in, NAS PMID:12604797; IEA
- RAD26: is active in, IBA | located in, HDA PMID:14562095; IEA
- RAD27: is active in, IDA PMID:36672839; IBA | located in, HDA PMID:14562095; IDA PMID:19699691; IDA PMID:22932476; IEA
- RAD28: located in, IC PMID:8830695; IEA
- RAD30: is active in, IBA | located in, IDA PMID:23313845; IEA
- RAD33 (Rad33p): located in, HDA PMID:14562095; IEA
- RAD34: is active in, IBA | located in, HDA PMID:14562095; IEA
- RAD4: is active in, IBA | located in, IDA PMID:19889839; IEA
- RAD5: is active in, IBA | located in, HDA PMID:22842922; EXP PMID:31350889; EXP PMID:33436623; IEA
- RAD50: located in, HDA PMID:22842922; IDA PMID:27746018; IDA PMID:9845372; IEA
- RAD52: is active in, IBA | located in, IDA PMID:11459964; HDA PMID:22842922; IEA
- RAD53: is active in, IBA | located in, IDA PMID:22932476; IDA PMID:27222517; IDA PMID:8355715; IEA
- RAD54: is active in, IBA | located in, IMP PMID:12399378; HDA PMID:22842922; IEA
- RAD59: is active in, IBA | located in, IGI with RAD52 PMID:12368472; HDA PMID:22842922; IEA
- RAD6: located in, IDA PMID:10880451; IDA PMID:8436296; IEA
- RAD61 (Rad61p): is active in, IGI with ECO1 PMID:39110836 | located in, IEA
- RAF1: located in, IC PMID:2832156
- RAI1: is active in, IBA | located in, IPI with RAT1 PMID:10805743; IDA PMID:12612077; IDA PMID:22932476; NAS PMID:25722373; 2 more
- RAP1: located in, NAS PMID:11333224; IDA PMID:22932476; NAS PMID:8508768; ISS; 1 more
- RAS1: located in, HDA PMID:22842922
- RAS2: located in, IDA PMID:23127800
- RAT1: is active in, IBA | located in, HDA PMID:22842922; NAS PMID:25722373; NAS PMID:26638174; IDA PMID:9315672; 1 more
- RBK1: located in, HDA PMID:14562095; IEA
- RBP95 (RNA-binding ribosome assembly factor RBP95): located in, HDA PMID:14562095
- RBS1: is active in, IDA PMID:25605335 | located in, IDA PMID:25605335
- RCM1: located in, IDA PMID:10649453
- RCO1: located in, HDA PMID:14562095; NAS PMID:9512514; IEA
- RDH54: is active in, IBA | located in, IC PMID:16831867; IEA
- RDR1: located in, IC PMID:11882665; IEA
- RDS2: is active in, IBA | located in, HDA PMID:14562095; IEA
- RDS3: located in, NAS PMID:16618970; IEA
- REA1: is active in, IBA | located in, IDA PMID:12102729; EXP PMID:15528184; IEA
- REC107: located in, NAS PMID:16783010; IEA
- REC114: located in, NAS PMID:16783010; IEA
- REC8: located in, EXP PMID:10412984; EXP PMID:12101124; EXP PMID:16269332; NAS PMID:20230747; 2 more
- REF2: located in, NAS PMID:12819204; HDA PMID:14562095; IDA PMID:22932476; IEA
- REP1: located in, IDA PMID:3542994; IDA PMID:9393716; IEA
- REP2: located in, IDA PMID:9393716; IEA
- RET1 (DNA-directed RNA polymerase III core subunit RET1): located in, NAS PMID:16362040; IEA
- REV1: is active in, IBA | located in, EXP PMID:14562095; HDA PMID:22842922; IEA
- REV3: is active in, IBA | located in, NAS PMID:19487673; ISS; IEA
- REV7: is active in, IBA | located in, NAS PMID:19487673; ISS; IEA
- REX3: is active in, IBA | located in, HDA PMID:14562095; IEA
- REX4 (putative 3'-5' exonuclease): is active in, IBA | located in, HDA PMID:14562095; IEA
- RFA1: located in, IDA PMID:22932476; IEA
- RFC2: is active in, IBA | located in, NAS PMID:12604797; IPI PMID:23499004; IDA PMID:23613772; IEA
- RFC3: is active in, IBA | located in, HDA PMID:11914276; NAS PMID:12604797; IDA PMID:22932476; IPI PMID:23499004; 1 more
- RFC4: is active in, IBA | located in, NAS PMID:12604797; IDA PMID:22932476; IPI PMID:23499004; IEA
- RFC5: is active in, IBA | located in, NAS PMID:12604797; IPI PMID:23499004; IEA
- RFX1: is active in, IBA | located in, HDA PMID:11914276; HDA PMID:14562095
- RGI1: located in, HDA PMID:14562095
- RGM1: located in, IDA PMID:22932476; IEA
- RGR1: located in, IDA PMID:24882805; IEA
- RGS2: located in, HDA PMID:14562095; IEA
- RGT1: located in, IDA PMID:12861007; IEA
- RHO5: located in, HDA PMID:14562095
- RIB1: located in, HDA PMID:14562095
- RIB3: located in, EXP PMID:14562095; IEA
- RIB4: located in, HDA PMID:14562095
- RIM101: is active in, IBA | located in, IDA PMID:20382759; IEA
- RIM11: is active in, IDA PMID:38886580; IBA
- RIM15: is active in, IBA | located in, IDA PMID:14690612; IEA
- RIM20: located in, HDA PMID:14562095; IEA
- RIO1: located in, IDA PMID:12612080; IDA PMID:30011030
- RIO2: is active in, IBA | located in, IDA PMID:12612080; IDA PMID:12690111; IEA
- RIX1: is active in, IBA | located in, HDA PMID:14690591; IDA PMID:22932476; IEA
- RIX7: is active in, IBA | located in, IDA PMID:11447111; HDA PMID:14562095
- RKI1: located in, HDA PMID:14562095
- RKM1: is active in, IBA | located in, HDA PMID:14562095; IEA
- RKM3: is active in, IBA | located in, HDA PMID:14562095; IDA PMID:22932476; IEA
- RKM4: is active in, IBA | located in, HDA PMID:14562095; IEA
- RKR1: located in, IDA PMID:17283062; IEA
- RLF2 (Rlf2p): is active in, IBA | located in, IDA PMID:9030688; IEA
- RLI1: located in, IDA PMID:15277527; EXP PMID:15660134; EXP PMID:15660135; IEA
- RLM1: is active in, IBA | located in, IDA PMID:12410835; IEA
- RLP24: located in, EXP PMID:12808088; IEA
- RMD5: is active in, IBA | located in, HDA PMID:26928762
- RME1: located in, IDA PMID:11713667; HDA PMID:22842922; IDA PMID:9580682; IEA
- RMI1: located in, HDA PMID:14562095; IEA
- RMP1: located in, HDA PMID:14562095; HDA PMID:26928762; IEA
- RMR1: located in, HDA PMID:14562095; IEA
- RMT2: is active in, IBA | located in, HDA PMID:14562095; IDA PMID:17448464; HDA PMID:22842922; IEA
- RNA1: is active in, IBA | located in, IDA PMID:8755533
- RNA14: located in, IDA PMID:10660071; IDA PMID:22932476; IEA
- RNH1: is active in, IBA | located in, HDA PMID:14562095
- RNH201 (ribonuclease H2 catalytic subunit RNH201): located in, IDA PMID:11029655; IEA
- RNH202: located in, HDA PMID:14562095; IEA
- RNH203: located in, HDA PMID:14562095; IEA
- RNH70: is active in, IBA | located in, IDA PMID:10359084; IEA
- RNR1 (ribonucleotide-diphosphate reductase subunit RNR1): located in, HDA PMID:22842922
- RNR2: located in, IDA PMID:12732713; IEA
- RNR4: located in, IDA PMID:12732713; HDA PMID:22842922; IDA PMID:9315670; IEA
- ROF1: is active in, IBA | located in, IC PMID:24994900
- ROG1: located in, IDA PMID:25433290
- ROM2: located in, HDA PMID:26928762
- ROX3: located in, IDA PMID:1656237; IDA PMID:24882805; IEA
- ROY1: located in, HDA PMID:14562095; IEA
- RPA12 (DNA-directed RNA polymerase I core subunit RPA12): located in, IDA PMID:11251085
- RPA135: located in, IDA PMID:11251085; IEA
- RPA14: located in, IDA PMID:11251085
- RPA190: located in, IDA PMID:11251085
- RPA34 (DNA-directed RNA polymerase I subunit RPA34): located in, IDA PMID:11251085; IDA PMID:12206772
- RPA43: located in, IDA PMID:11251085
- RPA49: located in, IDA PMID:11251085
- RPB10: located in, IDA PMID:11251085; NAS PMID:12746495; NAS PMID:16362040
- RPB11: located in, NAS PMID:12746495; IEA
- RPB2: located in, NAS PMID:12746495; HDA PMID:22842922; IEA
- RPB3: located in, NAS PMID:12746495; IEA
- RPB4: located in, NAS PMID:12746495; IDA PMID:12857861; IEA
- RPB5: located in, IDA PMID:11251085; NAS PMID:12746495; NAS PMID:16362040; IEA
- RPB7: located in, NAS PMID:12746495; IDA PMID:17056745; IEA
- RPB8: located in, IDA PMID:11251085; NAS PMID:12746495; NAS PMID:16362040; IEA
- RPB9: located in, NAS PMID:12746495
- RPC10: located in, IDA PMID:11251085; NAS PMID:12746495; NAS PMID:16362040; HDA PMID:22842922
- RPC11: located in, NAS PMID:16362040
- RPC17: located in, NAS PMID:16362040; IDA PMID:22932476; IEA
- RPC19: located in, IDA PMID:11251085; NAS PMID:16362040
- RPC25: located in, NAS PMID:16362040; IEA
- RPC31: located in, NAS PMID:16362040; IEA
- RPC34: located in, HDA PMID:11914276; NAS PMID:16362040; IEA
- RPC37: located in, NAS PMID:16362040; IEA
- RPC40 (DNA-directed RNA polymerase core subunit RPC40): located in, IDA PMID:11251085; NAS PMID:16362040
- RPC53: located in, NAS PMID:16362040; IEA
- RPC82 (DNA-directed RNA polymerase III subunit C82): located in, NAS PMID:16362040; IEA
- RPD3: located in, NAS PMID:22177115; NAS PMID:23878396; NAS PMID:9512514; IEA
- RPH1: is active in, IBA | located in, IC PMID:10523651; IEA
- RPI1: located in, IDA PMID:12455971; IEA
- RPL11A: located in, EXP PMID:23118189; IEA
- RPL11B: located in, EXP PMID:23118189; IEA
- RPL15B: located in, HDA PMID:22842922
- RPL23B (60S ribosomal protein uL14 RPL23B): located in, IDA PMID:22932476
- RPL28 (60S ribosomal protein uL15 RPL28): located in, IMP PMID:2104804
- RPL40A: is active in, IBA | located in, HDA PMID:22842922; IEA
- RPL4A: located in, EXP PMID:25936803; IEA
- RPL4B: located in, EXP PMID:25936803; IEA
- RPL5: located in, EXP PMID:23118189; IEA
- RPM2: located in, IDA PMID:16024791
- RPN1: is active in, IBA | located in, IDA PMID:15210724; HDA PMID:26928762
- RPN11: is active in, IBA | located in, IDA PMID:15210724; IEA
- RPN14: located in, IDA PMID:19446323; IEA
- RPN2: is active in, IBA | located in, IDA PMID:15210724; HDA PMID:22842922
- RPN4: located in, IDA PMID:19914394; HDA PMID:22842922; IDA PMID:8514125; IEA
- RPN7: is active in, IBA | located in, EXP PMID:14562095; IDA PMID:19446323; IEA
- RPN9: is active in, IBA | located in, IDA PMID:22932476
- RPO21: located in, NAS PMID:12746495; HDA PMID:22842922; IEA | part of, IDA PMID:23438601
- RPO26: located in, IDA PMID:11251085; NAS PMID:12746495; NAS PMID:16362040; IEA
- RPO31: located in, NAS PMID:16362040; IEA
- RPP1: located in, IDA PMID:22932476; IEA
- RPT2: located in, IDA PMID:15210724; IEA
- RPT4: located in, IDA PMID:10419517
- RPT6: located in, IDA PMID:10419517; IEA
- RRD1: is active in, IBA | located in, IDA PMID:15150670; IEA
- RRI1: located in, NAS PMID:12446563; IEA
- RRI2: located in, NAS PMID:12446563; IEA
- RRN10: located in, NAS PMID:11500378
- RRN11: located in, NAS PMID:25132180
- RRN5: located in, NAS PMID:11500378
- RRN6 (Rrn6p): located in, NAS PMID:25132180
- RRN7: located in, NAS PMID:25132180
- RRN9 (Rrn9p): located in, NAS PMID:11500378
- RRP1: located in, HDA PMID:14562095
- RRP12 (mRNA-binding protein RRP12): located in, IDA PMID:14729571
- RRP15: located in, HDA PMID:14562095
- RRP4: located in, IDA PMID:10465791
- RRP40: located in, IDA PMID:10465791
- RRP42: located in, IDA PMID:10465791
- RRP43: located in, IDA PMID:10465791
- RRP45 (exosome non-catalytic core subunit RRP45): located in, IDA PMID:10465791
- RRP46: located in, IDA PMID:10465791
- RRP6: located in, IDA PMID:10465791; IDA PMID:10611239; IDA PMID:23580640; IEA
- RRP7: located in, HDA PMID:14562095
- RSA3 (Rsa3p): located in, NAS PMID:17145778
- RSC3: is active in, IBA | located in, HDA PMID:11914276; IEA
- RSC8: located in, HDA PMID:11914276; IEA
- RSC9: located in, EXP PMID:11931764; EXP PMID:12697820; IEA
- RSE1: is active in, IBA | located in, NAS PMID:16618970; IEA
- RSF1: located in, IDA PMID:12734673; IEA
- RSF2: located in, HDA PMID:14562095; HDA PMID:22842922; IEA
- RSP5: located in, IDA PMID:14608372; IEA
- RTC3: located in, HDA PMID:14562095; IEA
- RTC4: located in, HDA PMID:14562095; IEA
- RTF1: located in, IDA PMID:15643076
- RTG1: located in, IDA PMID:10848632; IEA
- RTG3 (Rtg3p): is active in, IBA | located in, IDA PMID:10848632; IEA
- RTN2: located in, HDA PMID:22842922
- RTR1: is active in, IBA | located in, IDA PMID:18408053; IEA
- RTR2: is active in, IBA | located in, HDA PMID:22842922; IEA
- RTS1: located in, IDA PMID:12388751; IDA PMID:12636916; HDA PMID:22842922; IEA
- RTS2: located in, HDA PMID:14562095; IEA
- RTS3: is active in, IDA PMID:41748572 | located in, HDA PMID:14562095; IEA
- RTT101: is active in, IBA | located in, HDA PMID:14562095; IEA
- RTT102: located in, HDA PMID:14562095; IEA
- RTT105: is active in, HDA PMID:14562095 | located in, HDA PMID:14562095; IEA
- RTT106: located in, HDA PMID:14562095; EXP PMID:19683497; IEA
- RTT107: is active in, IBA | located in, HDA PMID:14562095; NAS PMID:16267268; HDA PMID:22842922; IEA
- RTT109: is active in, IBA | located in, HDA PMID:14562095; IDA PMID:15282802; IEA
- RUP1: located in, HDA PMID:14562095; IEA
- RVB1: located in, IDA PMID:10684247; IDA PMID:24034245; IEA
- RVB2: located in, IDA PMID:11604509; IDA PMID:24034245
- RXT2: located in, HDA PMID:14562095; NAS PMID:22177115; IDA PMID:22932476; IEA
- RXT3: located in, HDA PMID:14562095; NAS PMID:22177115; HDA PMID:24390141; IEA
- SAD1: is active in, IBA | located in, IDA PMID:10022888; NAS PMID:11720284; IEA
- SAE2: located in, HDA PMID:14562095; EXP PMID:15369670; EXP PMID:18670132; IEA
- SAM4: located in, HDA PMID:14562095; IEA
- SAN1: located in, IDA PMID:15797381
- SAP30: located in, NAS PMID:22177115; IEA
- SAS10: located in, IDA PMID:9611201; IEA
- SAS3: is active in, IBA | located in, NAS PMID:17157260; IEA
- SAW1: located in, HDA PMID:14562095; NAS PMID:24565838; IEA
- SBA1: is active in, IBA | located in, IDA PMID:10207098
- SCC2: located in, EXP PMID:10882066; IDA PMID:22932476; EXP PMID:25173104; EXP PMID:26038942; 1 more
- SCC4: located in, EXP PMID:10882066; EXP PMID:25173104; IEA
- SCD5 (Scd5p): located in, IMP PMID:16251346
- SCH9: located in, IDA PMID:15466158
- SCM3: located in, HDA PMID:14562095; IEA
- SDA1: located in, IDA PMID:10704371
- SDC1 (Sdc1p): located in, NAS PMID:11742990; IEA
- SDD2: is active in, IBA | located in, HDA PMID:14562095
- SDD4: located in, HDA PMID:14562095; IEA
- SDO1: located in, HDA PMID:14562095; IEA
- SDP1: is active in, IBA | located in, IDA PMID:11923319
- SDS22: located in, IDA PMID:11801737; HDA PMID:11914276; HDA PMID:14562095; IDA PMID:17142459; 1 more
- SDS23: located in, HDA PMID:11914276; HDA PMID:14562095; IEA
- SDS3: located in, NAS PMID:22177115; IDA PMID:22932476; IEA
- SEF1: is active in, IDA PMID:39565215; IBA | located in, IEA
- SEN1: is active in, IDA PMID:35857496 | located in, NAS PMID:18342605; IDA PMID:23222640; IDA PMID:8544822; IEA
- SER2: located in, HDA PMID:14562095
- SET1: located in, NAS PMID:11742990; EXP PMID:29071121; IEA
- SET2: is active in, IBA | located in, IDA PMID:22932476; IEA
- SET3: located in, IDA PMID:11711434; IEA
- SET5: is active in, IBA | located in, HDA PMID:14562095; EXP PMID:22343720; IEA
- SFG1: located in, HDA PMID:14562095; IDA PMID:16289536; IEA
- SFH5: located in, HDA PMID:22842922
- SFL1: is active in, IBA | located in, IDA PMID:12024012; IEA
- SFP1: is active in, IBA | located in, IDA PMID:15353587; IDA PMID:15466158; HDA PMID:26928762; IDA PMID:9832520; 1 more
- SGD1: located in, IDA PMID:11042259
- SGF11 (SAGA histone acetyltransferase complex subunit SGF11): located in, HDA PMID:14562095; NAS PMID:15647753; IEA
- SGF29: located in, NAS PMID:15647753; NAS PMID:21734642; IEA
- SGF73: is active in, IBA | located in, NAS PMID:15647753; IDA PMID:22932476; IEA
- SGO1: located in, HDA PMID:14562095; IEA
- SGS1: is active in, IBA | located in, HDA PMID:22842922; IEA
- SGV1: is active in, IBA | located in, IDA PMID:14749387; IEA
- SHB17: located in, HDA PMID:14562095; IEA
- SHE2: located in, EXP PMID:12499354; EXP PMID:14561888; EXP PMID:18566598; EXP PMID:19244342; 1 more
- SHG1 (Shg1p): located in, NAS PMID:11742990; HDA PMID:14562095; IEA
- SHP1: is active in, IBA | located in, HDA PMID:14562095; HDA PMID:26928762; IEA
- SHQ1: located in, IDA PMID:22932476; IEA
- SIC1: located in, IDA PMID:11080155; IDA PMID:11792824; IDA PMID:16294029; IEA
- SIF2: located in, IDA PMID:11711434; IDA PMID:9651685; IEA
- SIN3: located in, NAS PMID:22177115; NAS PMID:9512514; IEA
- SIN4: located in, IDA PMID:24882805; IEA
- SIP4: located in, IDA PMID:11331606; IDA PMID:9843506; IEA
- SIR2: is active in, HDA PMID:22842922; IBA
- SIS1: located in, IDA PMID:22718905; IEA
- SIS2: located in, IDA PMID:7705654; IEA
- SIT4: located in, HDA PMID:14562095
- SIZ1: located in, EXP PMID:11572779; EXP PMID:16109721; IEA
- SKI6: located in, IDA PMID:10465791
- SKM1: located in, IDA PMID:19793923; IMP PMID:19793923; IEA
- SKN7: is active in, IBA | located in, IDA PMID:10888672; IDA PMID:22932476; IEA
- SKO1: is active in, IBA | located in, IDA PMID:11500510; IEA
- SKP1: is active in, IBA | located in, IDA PMID:11080155; IEA
- SKS1 (putative serine/threonine protein kinase SKS1): is active in, IBA | located in, IDA PMID:18417610
- SLA1: is active in, IBA | located in, IDA PMID:17286805; IMP PMID:17286805; IEA
